Disease: B-lymphoblastic leukemia/lymphoma
Species: Caenorhabditis elegans
Database: Alliance of Genome Resources disease annotations
Description: A B-cell acute lymphoblastic leukemia that is characterized by the presence of too many B-cell lymphoblasts in the blood and bone marrow.
Identifier: DOID:0080630
Synonyms: acute pre-B-cell leukemia; B-ALL; B-cell leukemia; B-cell leukemias; B-cell lymphocytic leukemia; B-cell lymphocytic leukemias
Parent terms: is a B-cell acute lymphoblastic leukemia; is a B-cell lymphoma
Evidence codes: IEA electronic annotation

Associated genes (43):
- wht-1 (ABC transporter ATP-binding protein/permease wht-1): implicated via orthology, IEA based on ABCG2 (Hsa)
- bet-1 (Bromodomain-containing protein bet-1): implicated via orthology, IEA based on BRD2 (Hsa)
- trt-1 (Telomerase reverse transcriptase): marker via orthology, IEA based on TERT (Hsa)
- tag-290 (BPTI/Kunitz inhibitor domain-containing protein): implicated via orthology, IEA based on TFPI (Hsa)
- cyp-13A12 (Cytochrome P450): implicated via orthology, IEA based on CYP3A5 (Hsa)
- cyp-13B2 (Cytochrome P450): implicated via orthology, IEA based on CYP3A5 (Hsa)
- wht-5 (ABC transporter domain-containing protein): implicated via orthology, IEA based on ABCG2 (Hsa)
- Y55F3BR.2 (BPTI/Kunitz inhibitor domain-containing protein;EB domain-containing protein): implicated via orthology, IEA based on TFPI (Hsa)
- abl-1 (F-actin binding domain-containing protein;Tyrosine-protein kinase;Tyrosine-protein kinase abl-1): implicated via orthology, IEA based on ABL1 (Hsa)
- cyp-13A7 (Putative cytochrome P450 CYP13A7): implicated via orthology, IEA based on CYP3A5 (Hsa)
- F59F5.3 (Protein kinase domain-containing protein): marker via orthology, IEA based on FLT3 (Hsa)
- cyp-13A1 (Putative cytochrome P450 CYP13A1): implicated via orthology, IEA based on CYP3A5 (Hsa)
- C07D8.6 (NADP-dependent oxidoreductase domain-containing protein): implicated via orthology, IEA based on AKR1C3 (Hsa)
- sta-1 (Signal transducer and activator of transcription 1): marker via orthology, IEA based on STAT5A (Hsa)
- cyp-25A3 (Cytochrome P450): implicated via orthology, IEA based on CYP3A5 (Hsa)
- cyp-13A8 (Putative cytochrome P450 CYP13A8): implicated via orthology, IEA based on CYP3A5 (Hsa)
- bcl-11 (C2H2-type domain-containing protein): implicated via orthology, IEA based on BCL11A (Hsa)
- cyp-13B1 (Putative cytochrome P450 cyp-13B1): implicated via orthology, IEA based on CYP3A5 (Hsa)
- cyp-13A6 (Putative cytochrome P450 CYP13A6): implicated via orthology, IEA based on CYP3A5 (Hsa)
- cyp-13A3 (Putative cytochrome P450 CYP13A3): implicated via orthology, IEA based on CYP3A5 (Hsa)
- cyp-13A10 (Putative cytochrome P450 CYP13A10): implicated via orthology, IEA based on CYP3A5 (Hsa)
- cyp-13A5 (Putative cytochrome P450 CYP13A5): implicated via orthology, IEA based on CYP3A5 (Hsa)
- wht-4 (ABC transporter domain-containing protein): implicated via orthology, IEA based on ABCG2 (Hsa)
- wht-6 (ABC transporter domain-containing protein): implicated via orthology, IEA based on ABCG2 (Hsa)
- exc-15 (NADP-dependent oxidoreductase domain-containing protein): implicated via orthology, IEA based on AKR1C3 (Hsa)
- ZC443.1 (NADP-dependent oxidoreductase domain-containing protein): implicated via orthology, IEA based on AKR1C3 (Hsa)
- cyp-25A4 (Cytochrome P450): implicated via orthology, IEA based on CYP3A5 (Hsa)
- mlt-11 (Papilin): implicated via orthology, IEA based on TFPI (Hsa)
- xpd-1 (General transcription and DNA repair factor IIH helicase subunit XPD): implicated via orthology, IEA based on ERCC2 (Hsa)
- gsa-1 (Guanine nucleotide-binding protein G(s) subunit alpha): implicated via orthology, IEA based on GNAS (Hsa)
- cyp-13A2 (Putative cytochrome P450 CYP13A2): implicated via orthology, IEA based on CYP3A5 (Hsa)
- W01C8.5 (DM13 domain-containing protein): marker via orthology, IEA based on THBD (Hsa)
- cyp-13A11 (Cytochrome P450): implicated via orthology, IEA based on CYP3A5 (Hsa)
- wht-2 (ABC transporter domain-containing protein): implicated via orthology, IEA based on ABCG2 (Hsa)
- cyp-13A4 (Putative cytochrome P450 CYP13A4): implicated via orthology, IEA based on CYP3A5 (Hsa)
- sli-1 (E3 ubiquitin-protein ligase CBL): marker via orthology, IEA based on CBL (Hsa) | implicated via orthology, IEA based on CBL (Hsa)
- ced-9 (Apoptosis regulator ced-9): implicated via orthology, IEA based on BCL2 (Hsa)
- dkc-1 (Putative H/ACA ribonucleoprotein complex subunit 4): marker via orthology, IEA based on DKC1 (Hsa)
- ztf-16 (Zinc finger protein ztf-16): implicated via orthology, IEA based on IKZF1 (Hsa)
- F53F1.2 (NADP-dependent oxidoreductase domain-containing protein): implicated via orthology, IEA based on AKR1C3 (Hsa)
- C56G3.2 (NADP-dependent oxidoreductase domain-containing protein): implicated via orthology, IEA based on AKR1C3 (Hsa)
- C01G5.5 (NADP-dependent oxidoreductase domain-containing protein): implicated via orthology, IEA based on AKR1C3 (Hsa)
- wht-8 (ABC transporter domain-containing protein): implicated via orthology, IEA based on ABCG2 (Hsa)
